primary biliary cholangitis
Rattus norvegicus, Rat Genome Database disease ontology annotations

A liver cirrhosis characterized by chronic and slow progressive destruction of intrahepatic bile ducts.

Identifier: DOID:12236
Synonyms: biliary cirrhosis; biliary liver cirrhosis; cholestatic cirrhosis; chronic nonsuppurative destructive cholangitis; obstructive liver cirrhosis; PBC
Parent terms: is a autoimmune disease of gastrointestinal tract; is a intrahepatic cholestasis; is a liver cirrhosis; is a primary immunodeficiency disease
Child terms with annotated genes: primary biliary cholangitis 3 (1); Reynolds Syndrome (1); North American Indian Childhood Cirrhosis (1)
Evidence codes: IDA direct assay; IEP expression pattern; IMP mutant phenotype; ISO sequence orthology; ISS sequence or structural similarity

Genes annotated directly (113):
- Abcc2 (ATP binding cassette subfamily C member 2): IEP PMID:15770136; ISO from CTD PMID:15542527
- Ctla4 (cytotoxic T-lymphocyte-associated protein 4): disease progression, ISO PMID:21594562 | susceptibility, ISO PMID:10782900; ISO PMID:16584111
- Abcg2 (ATP binding cassette subfamily G member 2): ISO from CTD PMID:15542527
- Utp4 (UTP4 small subunit processome component): ISO PMID:12417987
- Mmp9 (matrix metallopeptidase 9): treatment, IEP PMID:20056896
- Loxl2 (lysyl oxidase-like 2): ISO from CTD PMID:16023247
- Slc4a2 (solute carrier family 4 member 2): ISO from CTD PMID:18188457
- Il10ra (interleukin 10 receptor subunit alpha): IEP PMID:12016123
- Hamp (hepcidin antimicrobial peptide): ISO PMID:19652645 | treatment, IEP PMID:23704825
- Mir223 (microRNA 223): severity, ISO PMID:28886078
- Ren (renin): IEP PMID:22266601
- Il6 (interleukin 6): disease progression, ISO PMID:21275501
- Fas (Fas cell surface death receptor): ISO PMID:26429926
- Jak2 (Janus kinase 2): treatment, IMP PMID:24619965
- Pde5a (phosphodiesterase 5A): IMP PMID:17610866
- Cd80 (Cd80 molecule): ISO from CTD PMID:21399635
- Ca2 (carbonic anhydrase 2): ISO PMID:12806141
- Nos3 (nitric oxide synthase 3): ISO from CTD PMID:30026087 | treatment, IEP PMID:20132096
- Mmel1 (membrane metallo-endopeptidase-like 1): ISO from CTD PMID:20639879
- Igfbp1 (insulin-like growth factor binding protein 1): ISO from CTD PMID:18422935
- Krt18 (keratin 18): severity, ISO PMID:26110613
- Cd14 (CD14 molecule): disease progression, ISO PMID:21275501
- Il12b (interleukin 12B): ISO from CTD PMID:20639880
- Slc51b (SLC51 subunit beta): ISO from CTD PMID:16423920
- Cpeb1 (cytoplasmic polyadenylation element binding protein 1): IEP PMID:26627607
- Cd3d (CD3 delta subunit of T-cell receptor complex): ISO from CTD PMID:18422935
- Cygb (cytoglobin): ISO from CTD PMID:30026087
- Ccn2 (cellular communication network factor 2): IEP PMID:19371232
- Keap1 (Kelch-like ECH-associated protein 1): ISO from CTD PMID:30026087
- Mas1 (MAS1 proto-oncogene, G protein-coupled receptor): IEP PMID:17532087
- Nfkb1 (nuclear factor kappa B subunit 1): ISO from CTD PMID:21399635
- Agt (angiotensinogen): IEP PMID:17532087
- Lox (lysyl oxidase): ISO from CTD PMID:16023247
- Met (MET proto-oncogene, receptor tyrosine kinase): severity, ISO PMID:19208365
- Mapk14 (mitogen activated protein kinase 14): ISO from CTD PMID:30026087
- Spib (Spi-B transcription factor): ISO from CTD PMID:20639880
- Mmp2 (matrix metallopeptidase 2): treatment, IEP PMID:20056896
- Cdkn1a (cyclin-dependent kinase inhibitor 1A): ISO PMID:18456456
- Icam1 (intercellular adhesion molecule 1): ISO PMID:11280567 | treatment, ISO PMID:10051478
- Entpd2 (ectonucleoside triphosphate diphosphohydrolase 2): ISO from CTD PMID:15651265; ISO PMID:15651265
- Foxp3 (forkhead box P3): ISO PMID:17158635
- Ppargc1a (PPARG coactivator 1 alpha): IEP
- Tnfrsf1a (TNF receptor superfamily member 1A): ISO from CTD PMID:21399635
- Tjp2 (tight junction protein 2): ISO from ClinVar PMID:25741868
- Ace (angiotensin I converting enzyme): IEP PMID:19389807
- Nos2 (nitric oxide synthase 2): IEP PMID:21903766; ISO from CTD PMID:30026087
- Gch1 (GTP cyclohydrolase 1): treatment, IEP PMID:20132096
- Ca1 (carbonic anhydrase 1): ISO PMID:12806141
- Clec16a (C-type lectin domain containing 16A): ISO from CTD PMID:21399635
- Dag1 (dystroglycan 1): IEP PMID:12177244
- Zc3h12a (zinc finger CCCH type containing 12A): ISS from MouseDO
- Slco1a1 (solute carrier organic anion transporter family, member 1a1): IEP PMID:15770136
- Col1a1 (collagen type I alpha 1 chain): treatment, IEP PMID:20056896
- Il4 (interleukin 4): treatment, IEP PMID:20442198
- Sod2 (superoxide dismutase 2): ISO PMID:1682406
- Lepr (leptin receptor): ISO PMID:16093869
- Ace2 (angiotensin converting enzyme 2): IEP PMID:17532087
- Il1b (interleukin 1 beta): disease progression, ISO PMID:21275501
- Dennd1b (DENN domain containing 1B): ISO from CTD PMID:21399635
- Spint2 (serine peptidase inhibitor, Kunitz type, 2): ISO PMID:21898507
- Hmox1 (heme oxygenase 1): IEP PMID:12114196
- Cxcr5 (C-X-C motif chemokine receptor 5): ISO from CTD PMID:21399635
- Cpeb4 (cytoplasmic polyadenylation element binding protein 4): ISO PMID:26627607
- Ccl5 (C-C motif chemokine ligand 5): ISO from CTD PMID:12126966; ISO PMID:15770052
- Hhip (Hedgehog-interacting protein): IEP PMID:18375471
- Cxcl9 (C-X-C motif chemokine ligand 9): ISO from CTD PMID:18422935
- Ubd (ubiquitin like modifier D): ISO from CTD PMID:18422935
- Lep (leptin): ISO PMID:16093869
- Vegfa (vascular endothelial growth factor A): IEP PMID:26627607; ISO PMID:26615570
- Nfe2l2 (NFE2 like bZIP transcription factor 2): ISO from CTD PMID:30026087
- Slco1c1 (solute carrier organic anion transporter family, member 1c1): IEP PMID:15770136
- Cftr (CF transmembrane conductance regulator): ISO from ClinVar PMID:10639207
- Cxcl10 (C-X-C motif chemokine ligand 10): ISO from CTD PMID:18422935
- Hif1a (hypoxia inducible factor 1 subunit alpha): ISO from CTD PMID:22271822
- Map3k14 (mitogen-activated protein kinase kinase kinase 14): ISS from MouseDO
- Nr1h4 (nuclear receptor subfamily 1, group H, member 4): susceptibility, ISO PMID:29968724
- Rhoa (ras homolog family member A): IEP PMID:16492715
- Aqp4 (aquaporin 4): IEP PMID:20451280
- Nr3c1 (nuclear receptor subfamily 3, group C, member 1): ISO PMID:15635817
- Cenpb (centromere protein B): ISO PMID:8911074
- Alb (albumin): ISO from CTD PMID:30026087
- Il12rb1 (interleukin 12 receptor subunit beta 1): susceptibility, IEP PMID:23910013
- Krt7 (keratin 7): ISO from CTD PMID:21681009
- RT1-Ba (RT1 class II, locus Ba): susceptibility, ISO PMID:15713222
- Cd68 (Cd68 molecule): disease progression, ISO PMID:21275501
- Rock2 (Rho-associated coiled-coil containing protein kinase 2): IEP PMID:16492715
- Abcb4 (ATP binding cassette subfamily B member 4): ISO from CTD PMID:20040336 | disease progression, ISO PMID:18671305 | treatment, ISO PMID:21209952
- Sell (selectin L): ISO PMID:11280567
- Dnase1 (deoxyribonuclease 1): ISO PMID:28263100
- Tgfb1 (transforming growth factor, beta 1): ISO from CTD PMID:30026087
- Msn (moesin): IDA PMID:16492715
- Il10 (interleukin 10): ISO PMID:17158635
- Abca1 (ATP binding cassette subfamily A member 1): ISO PMID:28660384
- Nup62 (nucleoporin 62): severity, ISO PMID:12753810
- Tnf (tumor necrosis factor): ISO PMID:17158635; ISO PMID:9047083 | disease progression, ISO PMID:21275501
- Vdr (vitamin D receptor): ISO from GAD PMID:15118671 | susceptibility, ISO PMID:15683428; ISO PMID:19376604
- Mmp13 (matrix metallopeptidase 13): treatment, IEP PMID:20056896
- Mmp3 (matrix metallopeptidase 3): treatment, IEP PMID:20056896
- Rela (RELA proto-oncogene, NF-kB subunit): ISO from CTD PMID:30026087 | disease progression, ISO PMID:21275501
- Slc51a (solute carrier family 51 member A): ISO from CTD PMID:16423920
- Cdh5 (cadherin 5): ISO from CTD PMID:18422935
- Tlr9 (toll-like receptor 9): ISO PMID:23026026
- Il12a (interleukin 12A): ISO from CTD PMID:20639880 | susceptibility, ISO PMID:19458352; ISO PMID:27175695 | treatment, ISO PMID:23433321
- Mir21 (microRNA 21): severity, ISO PMID:28886078
- Nsa2 (NSA2 ribosome biogenesis factor): ISO from CTD PMID:18422935
- Stat4 (signal transducer and activator of transcription 4): ISO from CTD PMID:21399635 | susceptibility, ISO PMID:24648611; ISO PMID:26084578; ISO PMID:28395724
- Lbr (lamin B receptor): ISO PMID:8550049
- Il7r (interleukin 7 receptor): ISO from CTD PMID:21399635
- Rps6kb1 (ribosomal protein S6 kinase B1): IEP PMID:15769867
- Tyk2 (tyrosine kinase 2): ISO from CTD PMID:22961000
- Ifng (interferon gamma): ISO PMID:17158635
- Muc2 (mucin 2, oligomeric mucus/gel-forming): ISO PMID:18507686
- Spint1 (serine peptidase inhibitor, Kunitz type 1): ISO PMID:21898507

Shown not to apply (2):
- Ctla4 : no association, ISO PMID:17482523
- Stat4 : no association, ISO PMID:24648611

Further genes annotated to more specific terms (1):
Il12rb2
